Set: SMG7
Species: Homo sapiens
Database: Harmonizome dataset Pathway Commons Protein-Protein Interactions
Description: SMG7 nonsense mediated mRNA decay factor. This gene encodes a protein that is essential for nonsense-mediated mRNA decay (NMD); a process whereby transcripts with premature termination codons are targeted for rapid degradation by a mRNA decay complex. The mRNA decay complex consists, in part, of this protein along with proteins SMG5 and UPF1. The N-terminal domain of this protein is thought to mediate its association with SMG5 or UPF1 while the C-terminal domain interacts with the mRNA decay complex. This protein may therefore couple changes in UPF1 phosphorylation state to the degradation of NMD-candidate transcripts. Alternative splicing results in multiple transcript variants encoding distinct isoforms. [provided by RefSeq, Aug 2011] (NCBI Entrez Gene Database, 9887)
Link: http://www.ncbi.nlm.nih.gov/gene/9887
Set type: interacting protein
Association: protein-protein associations from low-throughput or high-throughput protein-protein interaction data
Measurement: association by data aggregation

Genes (63):
- YWHAQ (tyrosine 3-monooxygenase/tryptophan 5-monooxygenase activation protein theta)
- SMG5 (SMG5 nonsense mediated mRNA decay factor)
- NUDT16L1 (nudix hydrolase 16 like 1)
- TDRD12 (tudor domain containing 12)
- NCBP2 (nuclear cap binding protein subunit 2)
- FBXW8 (F-box and WD repeat domain containing 8)
- CCDC8 (coiled-coil domain containing 8 subunit of 3M complex)
- MDM2 (MDM2 proto-oncogene)
- CCT8 (chaperonin containing TCP1 subunit 8)
- TP53BP1 (tumor protein p53 binding protein 1)
- PLOD3 (procollagen-lysine,2-oxoglutarate 5-dioxygenase 3)
- BAG2 (BAG cochaperone 2)
- COLGALT1 (collagen beta(1-O)galactosyltransferase 1)
- TSPAN10 (tetraspanin 10)
- CUL7 (cullin 7)
- OLA1 (Obg like ATPase 1)
- NEDD8 (NEDD8 ubiquitin like modifier)
- EEF2 (eukaryotic translation elongation factor 2)
- YWHAZ (tyrosine 3-monooxygenase/tryptophan 5-monooxygenase activation protein zeta)
- PYCR3 (pyrroline-5-carboxylate reductase 3)
- TP53 (tumor protein p53)
- USP7 (ubiquitin specific peptidase 7)
- UPF1 (UPF1 RNA helicase and ATPase)
- ELAVL1 (ELAV like RNA binding protein 1)
- UPF3A (UPF3A regulator of nonsense mediated mRNA decay)
- UPF3B (UPF3B regulator of nonsense mediated mRNA decay)
- BAG6 (BAG cochaperone 6)
- PPM1G (protein phosphatase, Mg2+/Mn2+ dependent 1G)
- HNRNPUL1 (heterogeneous nuclear ribonucleoprotein U like 1)
- RBX1 (ring-box 1)
- CCT6A (chaperonin containing TCP1 subunit 6A)
- SMG6 (SMG6 nonsense mediated mRNA decay factor)
- CCT7 (chaperonin containing TCP1 subunit 7)
- PABPC1 (poly(A) binding protein cytoplasmic 1)
- MAGOH (mago homolog, exon junction complex subunit)
- USP28 (ubiquitin specific peptidase 28)
- TUBB (tubulin beta class I)
- CCT3 (chaperonin containing TCP1 subunit 3)
- CCT4 (chaperonin containing TCP1 subunit 4)
- RABGAP1 (RAB GTPase activating protein 1)
- UBA52 (ubiquitin A-52 residue ribosomal protein fusion product 1)
- SKP1 (S-phase kinase associated protein 1)
- UPF2 (UPF2 regulator of nonsense mediated mRNA decay)
- TUBB2A (tubulin beta 2A class IIa)
- CUL9 (cullin 9)
- HBB (hemoglobin subunit beta)
- UBC (ubiquitin C)
- RBM8A (RNA binding motif protein 8A)
- COPS4 (COP9 signalosome subunit 4)
- GRB2 (growth factor receptor bound protein 2)
- EIF4A3 (eukaryotic translation initiation factor 4A3)
- XRN1 (5'-3' exoribonuclease 1)
- TCP1 (t-complex 1)
- CCT5 (chaperonin containing TCP1 subunit 5)
- TUBB3 (tubulin beta 3 class III)
- TRAF1 (TNF receptor associated factor 1)
- CDKN2A (cyclin dependent kinase inhibitor 2A)
- CCT2 (chaperonin containing TCP1 subunit 2)
- RPL5 (ribosomal protein L5)
- YWHAG (tyrosine 3-monooxygenase/tryptophan 5-monooxygenase activation protein gamma)
- FGFR3 (fibroblast growth factor receptor 3)
- SMG1 (SMG1 nonsense mediated mRNA decay associated PI3K related kinase)
- TSPYL4 (TSPY like 4)
